# pressureinduced

Organism: Homo sapiens
Source: Harmonizome dataset GeneRIF Biological Term Annotations
Set type: biological term
Association: gene-biological term associations from literature-supported statements describing functions of genes
Measurement: association by literature curation

Genes (7):
VEGFC, CXCL8, ADORA2A, ASIC3, TGFB1, SRC, CST3
